Compound: PERHEXILINE
Species: Homo sapiens
Database: DGIdb

Targets (7):
- CYP2C19 (cytochrome P450 family 2 subfamily C member 19): DTC
- CPT1B (carnitine palmitoyltransferase 1B): TTD
- CYP3A4 (cytochrome P450 family 3 subfamily A member 4): DTC
- CYP1A2 (cytochrome P450 family 1 subfamily A member 2): DTC
- CPT2 (carnitine palmitoyltransferase 2): TEND, TdgClinicalTrial
- CPT1A (carnitine palmitoyltransferase 1A): TEND, TdgClinicalTrial
- CYP2D6 (cytochrome P450 family 2 subfamily D member 6 (gene/pseudogene)): DTC, PharmGKB
